# GOBP_INTRACELLULAR_MANGANESE_ION_HOMEOSTASIS

Organism: Homo sapiens
Source: MSigDB 2026.2.Hs, GO biological process

intracellular manganese ion homeostasis

Members (5):
SLC11A2 SLC30A10 SLC39A8 SLC11A1 ATP2C1

Exact source: GO:0030026
